Organism: Homo sapiens
Source: Harmonizome dataset PFOCR Pathway Figure Associations 2024
Set type: pathway
Association: protein-pathway associations extracted from figures in published literature
Measurement: association by literature curation

Genes (18):
- DUSP6 (dual specificity phosphatase 6)
- ID1 (inhibitor of DNA binding 1)
- DUSP4 (dual specificity phosphatase 4)
- HES5 (hes family bHLH transcription factor 5)
- MYC (MYC proto-oncogene, bHLH transcription factor)
- DUSP14 (dual specificity phosphatase 14)
- NUP37 (nucleoporin 37)
- HES1 (hes family bHLH transcription factor 1)
- DACT1 (dishevelled binding antagonist of beta catenin 1)
- NRARP (NOTCH regulated ankyrin repeat protein)
- DUSP2 (dual specificity phosphatase 2)
- HEY1 (hes related family bHLH transcription factor with YRPW motif 1)
- DKK1 (dickkopf Wnt signaling pathway inhibitor 1)
- TNFRSF19 (TNF receptor superfamily member 19)
- SP5 (Sp5 transcription factor)
- DUSP1 (dual specificity phosphatase 1)
- AXIN2 (axin 2)
- NKD1 (NKD inhibitor of Wnt signaling pathway 1)

Gene set: PMC3109603__F7
Comparative pathway networks of cyclic genes in mouse, chicken and zebrafish (Pathway Figure Optical Character Recognition, )
Study: PMC3109603
Link: https://pfocr.wikipathways.org/figures/PMC3109603__F7.html
